Organism: Escherichia coli K-12
Source: Gene Ontology annotations
Aspect: cellular component
Evidence codes: IBA biological aspect of ancestor; IDA direct assay; IEA electronic annotation; IPI physical interaction

Genes annotated directly (3):
- lpd: part of, IPI PMID:16338405
- sucA: part of, IPI PMID:16338405; IBA
- sucB: part of, IPI PMID:16338405; IDA PMID:5335914; IEA

GO term: oxoglutarate dehydrogenase complex
A multi-enzyme complex that catalyzes the oxidative decarboxylation of alpha-ketoglutarate (also known as 2-oxoglutarate) to form succinyl-CoA. The complex comprises multiple copies of three enzymes referred to as E1, E2 and E3: oxoglutarate dehydrogenase (lipoamide) (E1), dihydrolipoamide S-succinyltransferase (E2) and dihydrolipoamide dehydrogenase (E3). Additional proteins may also be present.
Identifier: GO:0045252
Synonyms: alpha-ketoglutarate dehydrogenase complex; dihydrolipoamide S-succinyltransferase complex; KGDHC
Parent terms: is a tricarboxylic acid cycle heteromeric enzyme complex; is a alpha-ketoacid dehydrogenase complex; is a transferase complex
